Sweeney-Cox syndrome
Homo sapiens, GenCC gene-disease validity submissions

Identifier: MONDO:0060592

Genes (1):
- TWIST1 (twist family bHLH transcription factor 1): limited (autosomal dominant, ClinGen) PMID:10704861 PMID:10751173; strong (autosomal dominant, PanelApp Australia) PMID:9585583 PMID:12116251
